Set: MP:0009435 abnormal miniature inhibitory postsynaptic currents
Species: Mus musculus
Database: Enrichr library MGI Mammalian Phenotype 2017
Set type: genes associated with a phenotype

Genes (29):
Gabrb1 Stx1b Fgf7 Scn1a Fgf13 Trim3 Nptn Mecp2 Clstn3 Slc6a3 Arhgap32 Bckdk Gabrg2 Cc2d1a DLX6-AS1 Cacna2d2 Lhx6 Shank3 Grid2 Igsf9 Pacsin1 Cacna1b Kcna2 Gabra2 Gabra1
Atp1a3 Nbea Eif4ebp2 Slitrk3
